Factor: LIN9 (lin-9 DREAM MuvB core complex component)
Species: Homo sapiens
Database: ChIP-Atlas target genes
Method: ChIP-seq peaks within 1 kb of the transcription start site, averaged over public experiments; at most 1,000 genes are listed

Genes ranked by mean peak score (1000):
ZBED11, KIF18B, IQGAP3, NUF2, SPC25, RAD54L, NEIL3, SGO1, BIRC5, ZFPL1, CDCA5, PBK, MND1, CENPW, NCAPH, NEK2, ESCO2, PARPBP, NUP37, RHNO1, FOXM1, AURKB, FANCD2, CENPS-CORT, CENPS,
TBC1D31, SHC1, CKS1B, DIAPH3, TRIP13, BRD9, KIF15, KIAA1143, SKA1, DNA2, MTFR2, TICRR, CCNA2, KIF14, NUDT15, FBXO5, RTKN2, GTSE1, XRCC2, SKA3, MRPL57, PRCP, DDIAS, STIL, EXO1,
MATCAP2, ANLN, HASPIN, KNL1, RAD51, NUDT2, KIF24, UBE2C, H3C15, H3C14, SHCBP1, CEP128, RRM2, CEP135, RFC3, NET1, BLM, BUB1B, PLK4, SGO2, CEP55, KIF20A, BRD8, NCAPG, UNG,
TTF2, SASS6, TCOF1, RAD18, DLGAP5, SPC24, PLK1, MAD2L1, FANCI, CDC25A, RDM1, DEPDC1B, SRGAP2C, RUMY2, H3C2, ZNF688, ZWINT, MKI67, EDC3, RUMY3, BUB1, TEDC1, GGH, RCCD1, POC1A,
DZIP3, CIP2A, ZNF331, DUT, SRGAP2, RUMY1, SRGAP2B, RUMY4, CHEK1, ARHGEF39, CDK1, KIF2C, KIFC1, FAM76B, CEP57, TROAP, AHCTF1, CKAP2L, TMED5, CCDC18, IKBIP, APAF1, MELK, TK1, MIS18A,
SMC6, GEN1, ARHGAP11A-SCG5, ARHGAP11A, VPS35, TTK, NEMP1, CDC20, KCTD9, CDCA2, PRC1, SMC2, PIAS1, FANCC, AEN, DNMT3B, VRK1, CCNB2, RAD54B, CEP152, CENPF, C12orf75, POLQ, SNIP1, ZAR1L,
BRCA2, E2F3, NDC80, METTL4, CDKN2D, YME1L1, ASPM, KIF23, C2orf69, FAM111A, THAP10, LRRC49, METTL18, FIRRM, MYBL2, HMGB2, ESPL1, MAMSTR, TRAIP, FAAP24, CEP89, NOL8, CENPP, SYCE2, COQ2,
HCN3, MIS18BP1, HMGB1, WDR62, THAP8, UBE2T, ZGRF1, LARP7, MCM10, CDC6, ICA1L, CENPE, KPNA2, CDC25C, MSH5, INCENP, ZNF724, CEP43, POU2F1, CCNB1, MAP3K7, MNS1, CEP295, SPAG5, CCDC150,
RPS29, LRR1, ING2, E2F8, ZNF888, CDC23, ASF1B, RTTN, DDX11, PCNA, KIF11, CENPA, POLD1, H2AZ1, INTS7, DTL, LOC100287896, LIPT2, TIAL1, MRPL27, EME1, FBXL20, LIN9, PTRHD1, CENPO,
VPS26B, NCAPD3, UFD1, CDC45, ALG8, PCLAF, TIMELESS, RCC1, MXD3, CRYBG1, CGGBP1, C3orf38, MSH3, DHFR, DARS2, CENPL, CCDC34, CLSPN, CIT, DCLRE1C, CENPH, C5orf34, MYBL1, CDCA8, AIRIM,
CTCF, MOSPD2, FANCB, TMEM129, TACC3, CENPN, FAM222A, TONSL, ATAD5, SHQ1, ATAD2, GINS2, MYO9B, HAUS8, TCF19, CCHCR1, RMI2, RNF141, REXO5, ERI2, CDCA7, DSCC1, RAD51AP1, FERRY3, FANCM,
DEPDC1, PDZD11, KIF4A, PEX19, RACGAP1, PKMYT1, IER5L, NUDCD2, HMMR, SPDL1, TPX2, HROB, DMBX1, H2BC17, TMEM258, FEN1, ZNF367, LSM5, FAM24B, RRM1, BRIP1, KIF22, RPS13, PCNT, C21orf58,
PIMREG, H2AX, UBE3D, NCAPD2, MRPL51, GINS3, STARD6, C18orf54, PPWD1, CENPK, TEDC2, PPIH, UHRF1, PPIL4, CEP192, DBF4B, SMC4, IFT80, HJURP, C10orf88, SACK1D, CCNG2, VPS29, RAD9B, TEX14,
RAD51C, RFC5, CDC25B, CKAP5, BRCA1, PPID, TNKS, SUV39H1, NUDT1, MRM2, CKS2, OIP5, NUSAP1, ZNF726, NUP133, DCK, AGFG2, MALT1, CENPM, AUNIP, CDKN3, PPP2R3B, UBE2S, NUP107, H2BC11,
H2AC11, RECQL4, LRRC14, FAM110A, C1orf159, MMS22L, ZWILCH, RPL4, DIP2A, SNX5, MGME1, C9orf40, GINS1, EFCAB11, PXMP2, POLE, ECT2, ZNF473, VRK3, ISCU, MCM7, AP4M1, KAZALD1, ARID3B, TOP2A,
CSTF1, AURKA, DCLRE1B, AP4B1, ZNF107, SNRPD2, QPCTL, IPO11, INKA2, DDX20, NMU, FBXO48, APLF, FANCG, E2F2, PTTG1, LIN54, HSCB, CHEK2, TRIM37, FIGNL1, SCLT1, C4orf33, RBL1, NAP1L4,
MTBP, MRPL13, RSRC1, ERI1, CCSAP, COP1, WEE1, SLF1, KIAA0825, H1-2, RBSN, RFC4, DSN1, SUZ12, ZNF273, SP4, RPUSD1, CHTF18, PSMC3IP, SUV39H2, LMNB1, CADM2, PLAA, IFT74, GPSM2,
SLBP, ITGB3BP, EFCAB7, POLE3, C9orf43, SLC25A40, DBF4, ETFDH, C4orf46, AARS2, YEATS4, METTL15, KIF18A, PHF1, ZNF100, STMN1, MCOLN1, CCM2, MCM3, FAM111B, MZT1, BORA, PC, ZNF92, ZNF736,
CCDC77, SKA2, PRR11, TRIM59, CDK19, AMD1, ASH2L, FZR1, E2F7, GMNN, KCNMB4, ZNF85, CDCA4, HAUS6, IER5, TYMSOS, TYMS, SYNGR4, NEU1, SUCLG1, EXOSC6, CDT1, STK35, TDP1, RARS2,
ORC3, CENPI, HELLS, ZNF530, ZNF680, FOXN2, TAF5, AAAS, FANCA, ALG10, E2F1, IRF3, BCL2L12, PNRC2, DGCR8, RAD21, ZFYVE21, XRCC3, ING5, PSMG2, CEP76, RECQL, GOLT1B, ZNF443, PRPF38A,
ORC1, FIGN, MPC1, TRMT6, MCM8, ORC2, ZNF684, CTSV, TOPBP1, TF, MMUT, CENPQ, MTRNR2L8, CCNE1, GPR19, BAHCC1, ABCB6, ATP2A1, NUMA1, LRTOMT, CCDC15, GLYATL1, DDX21, LSM14B, CSTF3,
CHAF1A, CALR, PDE8A, REEP4, TCERG1, CEP72, NEURL1B, CDIN1, COX8A, CSE1L, SLX1B, SLX1A, BOLA2B, BOLA2, MTHFD1, APOBEC3B, RANGAP1, PIF1, BOLA2-SMG1P6, ZNF799, PRKDC, MCM4, RNASEH2A, TRMT2A, RANBP1,
ZNF300, CKAP2, NFKBID, SMC3, ZNF718, TOP1, ERCC6L, KDM4D, CWC15, HMGB3, SETD5, SMG9, POLN, HAUS3, PRIM2, TMEM245, TERF1, ZSWIM9, ZNF66, LIG1, ZNF714, ZNF430, DCPS, GINS4, CHCHD2,
RAB11FIP5, PPIL3, NIF3L1, ZNF785, WRAP53, TP53, DMTF1, TNPO1, ZNF687, ANP32E, PANX1, MCM5, SIRT1, SNRPE, UACA, ARHGAP19, RBM15, ADSS2, FBXO8, CEP44, XPC, LSM3, SMC1A, RIBC1, RELCH,
PIGN, MDC1, DNAJC9, HMGN2, NOLC1, MCM6, UMAD1, CHAMP1, PABIR3, PABIR2, UCHL5, RO60, THEM6, TPRA1, MCM2, WBP11, C12orf60, MIF4GD, RNF26, XTBD1, SRSF2, MFSD11, BAZ1B, NUCKS1, MTF2,
RPA2, ZNF682, THOC3, ZNF823, RNASEH2B, TMEM126B, DLG2, CMSS1, TLE4, RASSF1, WDHD1, SOCS4, NECTIN1, SLC25A14, ZNF43, SART3, HINT3, POLE2, LTN1, MIS12, DERL2, HNRNPA0, ALDH16A1, ALG10B, CEP120,
KMT5A, JADE1, ZRANB3, R3HDM1, ZDHHC12, LLPH, G2E3, NFATC2IP, OLFML2B, ZNF813, OBI1, KLHL12, SCYL2, DEPDC4, FBXO43, RASAL2, INTS12, GSTCD, UBL7, XRCC4, TMEM167A, LAP3, GPHN, MFAP1, POC5,
NASP, COPRS, NUP205, FLAD1, ATF7IP, CSTF2T, TIAM1, LOC150051, WDR90, THOC2, PEX3, ADAT2, SLC37A2, C19orf48P, KNSTRN, RFWD3, PARD6B, ZMYND19, H1-5, NSD2, MRE11, ANKRD49, PDIA4, METTL2A, PODNL1,
DCAF15, ZNF441, TAF1A, CDK5RAP2, EXOSC8, GBA1, LSM11, METTL3, CUL3, TMPO, LSM8, NUP93, PTPDC1, ZNF503, LOC101927572, ALKBH6, GAS2L3, HNRNPAB, BLOC1S1, CIMIP5, LOC389831, CCNF, LBR, SLC35A3, DDX10,
PSRC1, ZNF215, CFAP43, ACBD7, MRPS11, MRPL46, BARD1, OSGEP, APEX1, TTC32, ODF2, ZNF675, RFC1, KIF2A, NADK2, RHEBL1, SH3GL1, SFPQ, NPAT, ATM, H2BC13, H2AC13, PRPSAP1, METTL2B, RASGEF1B,
XRCC1, ERFE, MAP3K20, SRPRA, H2AC16, SAPCD2, RFC2, H2AZ2, SLC3A2, FDXR, LSM4, HAUS7, TPGS2, TAF11, PYCR3, CCDC28A, HR, MYEF2, CTXN2, STRADA, PARP2, ZNF138, TRMT61B, NSUN6, LIN52,
ALDH6A1, RNASEH2C, PIGK, XPO1, TPRKB, OAS3, AKAP11, TTC12, SLC16A6, ARSG, HEATR1, FKBP5, RPAIN, NUP88, INIP, H3C8, EZH2, YBX2, FBLN1, ZNF283, ARL13B, KBTBD6, UNKL, TXNDC16, GPR137C,
MED30, SRSF1, PLGRKT, PPIG, WDR53, FBXO45, RPS20, ZNF180, MAD1L1, IPMK, CISD1, TRAPPC6A, BLOC1S3, SLC29A1, CDR2, ZNF136, PDSS1, PHIP, XKR5, ZNF701, TMEM203, POLA2, NDOR1, MLH1, HYLS1,
EPM2AIP1, NUP35, SP8, ZNF525, ZNF266, CASP3, RAD9A, SAE1, GMPPB, ARL6IP1, ZNF850, PHF19, NUP85, NUDCD1, ZNF529, ZNF382, H2BC14, H2AC14, NCAPH2, LMF2, CDKN2C, POLD3, OSTC, MATN3, AFG2A,
NUDT6, EMSY, SLC43A2, SH3BP4, ANP32B, FHOD1, KAT6A, HP1BP3, RTEL1, APOLD1, GTF3C2, BRIX1, ZNF732, MIIP, POLA1, H2BC21, MTAP, PIP4P1, SMPD4, MZT2B, RBM17, IPO9, SLC25A10, ZW10, PRADC1,
CCT7, HSP90B1, TUBA1C, DNAAF8, ANKS3, MNX1, CEP78, ZNF93, SNRPA, ACTMAP, LOC112694756, PRPF40A, ARL6IP6, STARD3NL, HAGH, FAHD1, GUCY1B1, SERBP1, PFAS, CXCR4, PALB2, DCTN5, CENPC, EIF3F, ZNF492,
SLC39A1, CREB3L4, MAGOHB, SH3GL2, GORASP2, TCP1, MRPL18, KNTC1, MARCHF3, SMYD4, RPA1, RAB8A, DHRS7B, CALM2, NSMCE4A, ANAPC11, ALYREF, WRN, PURG, ZNF784, ATRIP, GEMIN4, RPP30, LENG1, PSMD14,
CEP112, SCML1, MZT2A, DDB2, AKIRIN2, ZNF829, ZNF568, TIPIN, LARS1, ACVR1C, TIMM10, IFI27L1, DDX24, PFKFB3, DCBLD1, ZNF653, SCARA3, PSMC3, HAUS5, KCNK5, ANAPC1, RNF122, PGP, SREK1IP1, CWC27,
STX18, TIMM8A, CDC42EP4, MTRNR2L2, ID3, GID8, DIDO1, SFXN5, P3H4, KATNBL1, FKBP10, HACL1, BTD, GAPDH, COMTD1, UBALD2, ATR, CNPY3, GTF2A1, WDR1, RBL2, WDR18, RAVER1, TIMM21, FBXO15,
MTRF1L, CDC20B, ZNF672, LOC100421372, HSPA14, CDNF, CDC7, TGIF1, NPHP1, RNF34, NEDD1, GTPBP3, UMPS, RBM8A, SUN2, ZNF670, SNRNP25, POLR3K, DNAH6, TMEM237, ATL2, EBP, RAPGEF6, HMBS, ATAD3B
